GO term: L-valine catabolic process
Species: Candida albicans SC5314
Database: Gene Ontology annotations
Description: The chemical reactions and pathways resulting in the breakdown of L-valine.
Identifier: GO:0006574
Synonyms: valine breakdown; valine catabolism; valine degradation
Parent terms: is a branched-chain amino acid catabolic process; is a proteinogenic amino acid catabolic process
Aspect: biological process
Evidence codes: IBA biological aspect of ancestor

Genes annotated directly: involved in, IBA (4):
- HPD1 (Hpd1p)
- BAT22 (Bat22p)
- ALD6 (Ald6p)
- EHD3 (mitochondrial 37S ribosomal protein mS47)
